# CLDN5

Organism: Homo sapiens
Source: Harmonizome dataset Pathway Commons Protein-Protein Interactions
Set type: interacting protein
Association: protein-protein associations from low-throughput or high-throughput protein-protein interaction data
Measurement: association by data aggregation

claudin 5. This gene encodes a member of the claudin family. Claudins are integral membrane proteins and components of tight junction strands. Tight junction strands serve as a physical barrier to prevent solutes and water from passing freely through the paracellular space between epithelial or endothelial cell sheets. Mutations in this gene have been found in patients with velocardiofacial syndrome. Alternatively spliced transcript variants encoding the same protein have been found for this gene. [provided by RefSeq, Aug 2008] (NCBI Entrez Gene Database, 7122)

Genes (5):
- CLDN1 (claudin 1)
- CLDN3 (claudin 3)
- MPDZ (multiple PDZ domain crumbs cell polarity complex component)
- TJP1 (tight junction protein 1)
- UBC (ubiquitin C)

Link: http://www.ncbi.nlm.nih.gov/gene/7122
